Organism: Homo sapiens
Source: miEAA, NPInter mature

microRNAs (1):
hsa-miR-627-5p

microRNA set: HIST1H4E
